Organism: Gallus gallus
Source: Gene Ontology annotations
Aspect: molecular function
Evidence codes: IEA electronic annotation

Genes annotated directly (1):
- SLC17A9 (solute carrier family 17 member 9): enables, IEA

Further genes annotated to more specific terms (2):
- LRRC8A (leucine rich repeat containing 8 VRAC subunit A)
- SLC19A1 (solute carrier family 19 member 1)

GO term: guanine nucleotide transmembrane transporter activity
Enables the transfer of guanine nucleotides (GMP, GDP, and GTP) from one side of a membrane to the other.
Identifier: GO:0001409
Parent terms: is a purine nucleotide transmembrane transporter activity
Child terms with annotated genes: cyclic-GMP-AMP transmembrane transporter activity (2)
